Organism: Mus musculus (genes given as human orthologs)
Source: Harmonizome dataset ENCODE Transcription Factor Binding Site Profiles
Set type: transcription factor binding site profile
Association: gene-transcription factor binding site profile associations by binding of transcription factor near transcription start site of gene in cell line
Measurement: transcription factor DNA-binding by ChIP-seq

Genes (207):
ABHD16A, ACAD10, ACADVL, ACYP1, ADAM22, ADAMTSL5, AGO2, AHSG, AKAP8L, ALDOA, ALKBH2, ANKRD27, ANXA2, AP1S1, APEX2, ARHGAP27, ARL14EP, ASB6, ASS1, ATXN2, AVIL, BAHD1, BICDL2, BMAL2, BRAP,
BRI3BP, C17orf78, C19orf25, CAPZB, CBFA2T2, CCDC88B, CCDC97, CCL25, CCN5, CCND3, CD84, CDCP2, CDK2AP1, CEL, CEP85, CIART, CILK1, CKAP4, CMTM4, CNN2, CNOT8, COG2, COPS8, CSF2RA, CYRIB,
DERL3, DHRS7, DNAJC21, DNAL4, DOCK10, DUSP7, EGLN1, ELAVL1, EPHX2, FAM156A, FBXO10, FBXO9, FDX2, FGF21, FNDC9, GAB2, GM2A, GNA11, GNAT2, GRM2, GTF3C5, HAX1, HEG1, HIGD1A, HLA-DOB,
HPCAL1, ICAM1, INO80D, IQCC, ITGA10, ITGAL, ITGAX, ITM2C, ITPK1, ITPRIPL2, KCNK4, KHK, KLHL15, LAGE3, LCK, LDLRAD1, LDLRAD4, LGALS4, LMNB1, LPCAT1, LPIN1, LRP5, LYRM9, MACROH2A1, MAP2K3,
MAP2K6, MAPK4, MAPK7, MBTPS2, MCUR1, MICU2, MIER2, MIR326, MKNK1, MPRIP, MPZ, MSI2, MTMR12, NAT10, NCF1, NCOR2, NECAP2, NFE2L2, NHLRC3, NODAL, NR2F1, NTHL1, NUDT14, OCIAD2, OCRL,
OSM, PDYN, PELI3, PFKFB1, PHC1, PIP5K1C, PKP1, PLCXD1, PNKP, POPDC2, PPP2R3A, PRAG1, PROSER1, PSME1, PTPN3, PTTG1, RAB25, RAB35, RASGEF1C, RASGRP4, RGS9BP, RPL41, RRP36, S1PR2, SCD5,
SCLY, SCP2, SDHC, SEC14L2, SEC22B, SELENBP1, SH3BGRL, SH3BP1, SIMC1, SLC22A3, SLC22A4, SLC25A35, SLC25A36, SLC25A51, SLC43A2, SLC67A1, SLFN5, SNN, SNORA61, SNORD99, SPATA45, SPN, SPRYD3, STARD4, STX1A,
STX6, SYDE2, SYNRG, TAOK3, TBL1X, TGIF2, TIPE2, TJP3, TKT, TMCO4, TMED8, TMEM242, TMEM25, TRNT1, TSC2, TYRO3, UBE2F, UBE2L3, UNK, UQCC5, WASF2, WASHC3, ZDHHC20, ZFTA, ZNF219,
ZNF236, ZNF282, ZNF43, ZNF48, ZNF579, ZNF691, ZNF746

Set: ZKSCAN1_MEL cell line_mm9_1
